# misfolded protein binding

Organism: Danio rerio
Source: Gene Ontology annotations
Aspect: molecular function
Evidence codes: IBA biological aspect of ancestor

Binding to a misfolded protein.

Genes annotated directly (1):
- bag6l (BCL2 associated athanogene 6, like): enables, IBA

Identifier: GO:0051787
Parent terms: is a protein binding
